Hypereosinophilic syndrome
Homo sapiens, Enrichr library Rare Diseases GeneRIF Gene Lists

Set type: genes associated with a disease
Resource: https://www.ncbi.nlm.nih.gov/gene/about-generif

Genes (74):
CXCL8, SIGLEC8, SOCS1, PTGDS, BIRC5, CCL26, CCL17, CCL16, CHIC2, SPP1, IL4, BIRC3, CYP3A5, CCL19, PUF60, MAP3K14, STAT3, CCL11, RNASE3, IL33, POSTN, TNFSF4, MIR4435-2HG, FOXP1, TPM3,
PRG2, KIF5B, CSF2RB, MPL, CHUK, CARD11, CDH17, TF, IL5, OSM, JAK2, BCR, CCR3, IL5RA, IFNG, MCL1, WT1, ADAM8, CASP3, CXCR2, CCL21, PDGFRA, TGFB1, TNF, CCR7,
KIT, RNASE2, CDK7, CCL24, CCL15, LGALS9, ABL1, RHOH, FLT3, FLT3LG, CD28, PRKCD, P2RY12, IL25, PDGFRB, FIP1L1, IL1RN, IL13, CDK9, ABCB1, MUC1, ITGAM, TNFRSF4, CCL2
